Disease: Li-Fraumeni syndrome 1
Species: Mus musculus
Database: Alliance of Genome Resources disease annotations
Description: A Li-Fraumeni syndrome that has material basis in heterozygous mutation in the TP53 gene on chromosome 17p13.1.
Identifier: DOID:0111503
Synonyms: LFS1
Parent terms: is a Li-Fraumeni syndrome
Evidence codes: IEA electronic annotation; TAS traceable author statement

Associated genes (1):
- Trp53 (transformation related protein 53): implicated, TAS (Trp53<tm1Tyj>) PMID:15607980; TAS (Trp53<tm1Tyj>) PMID:7922305; TAS (Trp53<tm3.1Tyj>) PMID:15607980; 3 more | implicated via orthology, IEA based on TP53 (Hsa)
